Organism: Homo sapiens
Source: LncTarD

Positively regulated targets (1):
- CTNNB1 (catenin beta 1): Colorectal cancer, interact with protein, chemoresistance(+); PMID 31381140

Negatively regulated targets (1):
- FOXM1 (forkhead box M1): Gastric cancer, ceRNA(miR-149), cell metastasis(+); PMID 30250169

Regulator (lncRNA or gene): CCAL
